# PFDN6

Organism: Homo sapiens
Source: miEAA, miRTarBase mature

microRNAs (4):
- hsa-miR-92a-3p
- hsa-miR-320a-3p
- hsa-miR-615-3p
- hsa-miR-106b-5p
